Organism: Homo sapiens
Source: DisGeNET, all sources
Class: Disease or Syndrome

Score 0.3 or more (4):
BEST1 PRPH2 IMPG1 IMPG2

Score 0.1 to 0.3 (2):
- DMD (dystrophin)
- FTH1 (ferritin heavy chain 1)

Score below 0.1, mostly text-mined (68):
- PLXNA2 (plexin A2)
- PYGM (glycogen phosphorylase, muscle associated)
- ROM1 (retinal outer segment membrane protein 1)
- ABCA4 (ATP binding cassette subfamily A member 4)
- SCGB1A1 (secretoglobin family 1A member 1)
- ACTB (actin beta)
- ACVRL1 (activin A receptor like type 1)
- ADAR (adenosine deaminase RNA specific)
- ALOX12 (arachidonate 12-lipoxygenase, 12S type)
- ALOX15 (arachidonate 15-lipoxygenase)
- ALPP (alkaline phosphatase, placental)
- ARSF (arylsulfatase F)
- ATHS (atherosclerosis susceptibility (lipoprotein associated))
- BMP6 (bone morphogenetic protein 6)
- BMPR2 (bone morphogenetic protein receptor type 2)
- CREB1 (cAMP responsive element binding protein 1)
- CTLA4 (cytotoxic T-lymphocyte associated protein 4)
- DDB1 (damage specific DNA binding protein 1)
- DECR1 (2,4-dienoyl-CoA reductase 1)
- ERBB2 (erb-b2 receptor tyrosine kinase 2)
- MS4A2 (membrane spanning 4-domains A2)
- FGF3 (fibroblast growth factor 3)
- GNB3 (G protein subunit beta 3)
- GPT (glutamic--pyruvic transaminase)
- GUCA1A (guanylate cyclase activator 1A)
- HSPB1 (heat shock protein family B (small) member 1)
- HSPB2 (heat shock protein family B (small) member 2)
- MAK (male germ cell associated kinase)
- NOS1 (nitric oxide synthase 1)
- PRL (prolactin)
- PSMD4 (proteasome 26S subunit ubiquitin receptor, non-ATPase 4)
- PTH (parathyroid hormone)
- RHO (rhodopsin)
- RPE (ribulose-5-phosphate-3-epimerase)
- SALL1 (spalt like transcription factor 1)
- SRSF1 (serine and arginine rich splicing factor 1)
- SRSF2 (serine and arginine rich splicing factor 2)
- SRSF5 (serine and arginine rich splicing factor 5)
- SRSF6 (serine and arginine rich splicing factor 6)
- SHBG (sex hormone binding globulin)
- SLC6A4 (solute carrier family 6 member 4)
- SLPI (secretory leukocyte peptidase inhibitor)
- SRF (serum response factor)
- TIMP2 (TIMP metallopeptidase inhibitor 2)
- TTN (titin)
- UTRN (utrophin)
- HSPB3 (heat shock protein family B (small) member 3)
- RGN (regucalcin)
- CCL27 (C-C motif chemokine ligand 27)
- ATRNL1 (attractin like 1)
- NOC2L (NOC2 like nucleolar associated transcriptional repressor)
- PDLIM3 (PDZ and LIM domain 3)
- WNT16 (Wnt family member 16)
- NAT10 (N-acetyltransferase 10)
- DANCR (differentiation antagonizing non-protein coding RNA)
- INTS2 (integrator complex subunit 2)
- ACD (ACD shelterin complex subunit and telomerase recruitment factor)
- CPLANE1 (ciliogenesis and planar polarity effector complex subunit 1)
- CPED1 (cadherin like and PC-esterase domain containing 1)
- ASRGL1 (asparaginase and isoaspartyl peptidase 1)
- COL18A1 (collagen type XVIII alpha 1 chain)
- PITPNM3 (PITPNM family member 3)
- MFRP (membrane frizzled-related protein)
- RSPO3 (R-spondin 3)
- C1QTNF5 (C1q and TNF related 5)
- UHMK1 (U2AF homology motif kinase 1)
- MIR30C1 (microRNA 30c-1)
- MIR30C2 (microRNA 30c-2)

Disease: Vitelliform Macular Dystrophy
UMLS: C0339510
